# acute myelomonocytic leukemia

Organism: Saccharomyces cerevisiae S288C
Source: Alliance of Genome Resources disease annotations
Evidence codes: IEA electronic annotation

An acute myeloid leukemia that is characterized by the proliferation of both neutrophil and monocyte precursors.

Associated genes (1):
- GUA1 (GMP synthase (glutamine-hydrolyzing)): implicated via orthology, IEA based on GMPS (Hsa)

Identifier: DOID:0081082
Synonyms: acute myeloid leukemia, M4; Acute Myelomonocytic Leukemias; Naegeli-Type Myeloid Leukemia
Parent terms: is a acute myeloid leukemia
